# PMC10055287-media-8.xlsx-Gene Sets-Das PAN Down

Organism: Homo sapiens
Source: Enrichr library Rummagene signatures
Set type: gene sets mined from supplementary tables of open-access papers
Resource: https://rummagene.com/

Labelled down (46):
- ACTR10 (actin related protein 10)
- FIBP (FGF1 intracellular binding protein)
- TMEFF1 (transmembrane protein with EGF like and two follistatin like domains 1)
- CDKN2D (cyclin dependent kinase inhibitor 2D)
- STYK1 (STY kinase 1)
- TUBA1A (tubulin alpha 1a)
- MRPS35 (mitochondrial ribosomal protein S35)
- CDKN3 (cyclin dependent kinase inhibitor 3)
- COPS5 (COP9 signalosome subunit 5)
- UQCRQ (ubiquinol-cytochrome c reductase complex III subunit VII)
- BEX3 (brain expressed X-linked 3)
- MYG1 (MYG1 exonuclease)
- NDUFA7 (NADH:ubiquinone oxidoreductase subunit A7)
- PAFAH1B1 (platelet activating factor acetylhydrolase 1b regulatory subunit 1)
- MPPED2 (metallophosphoesterase domain containing 2)
- DLG3 (discs large MAGUK scaffold protein 3)
- TUBB4B (tubulin beta 4B class IVb)
- PDHB (pyruvate dehydrogenase E1 subunit beta)
- ITFG1 (integrin alpha FG-GAP repeat containing 1)
- PSMA1 (proteasome 20S subunit alpha 1)
- ORC3 (origin recognition complex subunit 3)
- CGREF1 (cell growth regulator with EF-hand domain 1)
- JPT1 (Jupiter microtubule associated homolog 1)
- UQCRFS1P1 (ubiquinol-cytochrome c reductase, Rieske iron-sulfur polypeptide 1 pseudogene 1)
- TAF9 (TATA-box binding protein associated factor 9)
- ATP6V1G2 (ATPase H+ transporting V1 subunit G2)
- GOLT1B (golgi transport 1B)
- TUBB3 (tubulin beta 3 class III)
- TM7SF2 (transmembrane 7 superfamily member 2)
- AUH (AU RNA binding methylglutaconyl-CoA hydratase)
- MSANTD3-TMEFF1 (MSANTD3-TMEFF1 readthrough)
- SNX10 (sorting nexin 10)
- MSH2 (mutS homolog 2)
- PTP4A1 (protein tyrosine phosphatase 4A1)
- UQCRFS1 (ubiquinol-cytochrome c reductase, Rieske iron-sulfur polypeptide 1)
- MAGED1 (MAGE family member D1)
- PEX7 (peroxisomal biogenesis factor 7)
- CHL1 (cell adhesion molecule L1 like)
- SPCS1 (signal peptidase complex subunit 1)
- B3GALNT1 (beta-1,3-N-acetylgalactosaminyltransferase 1 (Globoside blood group))
- ACTR6 (actin related protein 6)
- ITPA (inosine triphosphatase)
- MCM4 (minichromosome maintenance complex component 4)
- ATP5MF (ATP synthase membrane subunit f)
- DNM3 (dynamin 3)
- NDUFB8 (NADH:ubiquinone oxidoreductase subunit B8)

Study: PMC10055287
